Relations of Homo sapiens STRN4 in MSigDB transcription factor motif sets, through Pathway Commons

STRN4 has its expression controlled by MAZ; POU3F2; RFX1; SPI1; TAL1; TCF3; TCF4; YY1; ZEB1.